Organism: Homo sapiens
Source: Harmonizome dataset BioGPS Cell Line Gene Expression Profiles
Set type: cell line
Association: gene-cell line associations by differential expression of gene across cell lines
Measurement: gene expression by microarray

High expression (581):
MMP12, VSIG4, APBA3, IL7, GFRA3, DIO2, HPCA, PRKACA, STK11, PPP1R37, ERC2, WNT8B, P3H4, NFIX, CST1, SOSTDC1, CDKN2A-AS1, SLC16A4, GABRA2, NRGN, KIR2DS1, MMP3, LRRN3, GPR37, MMP1,
SOD3, DPF1, FZD8, FZD1, NRG2, SDK2, ADAM11, ZBTB17, IRF1, TMEM259, TNFRSF11B, ZBTB7A, HCN2, HINT1, CDC34, WDR7, TSR3, RPL19, NAT1, REX1BD, NSF, NR2F1, CKAP4, BCL3, TP53TG1,
RAB11B, SLC12A7, TGFB1, MSL1, CHMP6, MAP2K2, POLR2C, MEX3D, KCTD17, AQP2, SGTA, XYLT2, SPHK2, PTGFR, RGS17, EML1, CCL11, IGHMBP2, TSPOAP1, MAPRE3, IKBKG, TRH, CST4, SLC38A4, S100A3,
CST2, AGPAT3, TMEM100, SEC14L2, C1QTNF1, ITGA2, CHST1, KLRF1, PITX1, SAP30L, ABHD8, PIEZO2, PTN, BRF1, GNA11, SECTM1, NINJ1, CLPTM1, CUEDC1, HOMER3, PSMA2, TAP1, CROT, UBE2M, OGFR,
TUBG1, CCN3, POLRMT, THAP11, OPHN1, UBE2S, NUDT6, CRYBG3, TP53I11, CNOT3, ZNF174, TRIM21, PRR7, GLRA2, TMEM160, KHSRP, VPS4A, THRA, AOPEP, CBR3, CBX4, FAM174C, SLIT2, BIRC3, PYY2,
PIK3R2, EYA4, SYTL2, IRX5, ZNF385D, FOXF1, KCNJ15, TRHDE, CD69, RGCC, MUC2, ZDHHC14, TRPA1, SLC12A5, GABRB1, COLEC10, ANGPT1, STRA6, EYA1, CRTC1, HGF, RARA, PDE5A, TPRA1, SLC38A12,
SPA17, POLDIP2, SLC35B1, KAT8, PTMS, STRADA, BIRC2, MGAT4B, BAD, TMEM248, SLC35D1, EPHB2, ZBTB22, RECQL5, SBNO2, SDF4, AGGF1, PPP2CA, PNPLA6, FKBP8, MSL3, UBE2I, SLC12A9, BTBD2, CLDND1,
KRT10, MAZ, SLC66A2, SRI, GPR137, H1-10, LMF2, CPOX, CENPB, CRELD2, GBP2, KCNA6, DPT, NEFH, RASGRP3, PRLH, HOPX, CTSS, SLC1A1, MMP17, ZNF668, LRFN3, KIAA0513, MIER2, AQP6,
TFDP3, CCL2, PNMA3, SLC14A1, CFAP410, CCDC33, SCD5, MOCS2, EMX1, PTGER2, UBE2Z, SERTAD3, WDR55, GNB2, YJU2B, PRR14, DHRS3, PCYOX1L, BANP, GALNT7, INTS15, GNAI1, NPAS3, KCMF1, KYNU,
H2AC14, TACO1, H1-2, CHST12, CLEC2B, TBC1D10B, AP5S1, USB1, TEX2, TEFM, STEAP1, POMZP3, DAPK3, PITX2, PLPP1, PSMD3, WNT5A, ACE, FOXF2, CD81, CYBC1, GGH, RNF126P1, DGKZ, ATXN2L,
TEX264, MRPL58, PKD1, PLPPR2, MBD3, H1-4, PSMB10, GP2, ASPSCR1, ATN1, CBR1, BDKRB1, KLHL26, TENM1, SMCP, BMP2, PDGFD, KCNE1, SLC15A3, WT1-AS, BMX, TSPAN32, JAM2, IDO1, HERC3,
ALPL, SPEF1, HRAS, PLEKHA6, SEMA6C, HPCAL1, FTO, TNIP2, TMED9, GLRX2, SAMHD1, GNB1L, KPNA3, DEXI, U2AF2, CLTB, TMEM132A, SMAD6, SYNJ2, SDF2, MYDGF, OXLD1, SNAI1, ARHGEF1, RFNG,
PHC2, SNF8, ZNF580, FEZ1, TRADD, DAP, ID1, COASY, CD2, MGRN1, DCXR, NFIC, SUN2, ATP7A, FHOD1, TNXB, WIZ, KLHDC10, DNAH3, MAP3K4, UBXN6, CYB561, TXNDC15, PITPNA, ABCC4,
ID3, CDC42EP1, WDTC1, TUBAL3, TSPAN4, PFN1, TLR3, PSMB3, CXCL3, BAGE, DNALI1, LDB2, HSD11B1, PTGS1, SLC8A2, GPRC5C, ADGRE1, SH3BGR, SCARA3, CER1, CDH6, FOXG1, ASPA, CYLD, CSNK1G2,
IGFBP5, DPYSL3, TAFAZZIN, NCLN, TPST1, NAGLU, MED25, EMC8, UQCRQ, ZMAT5, BMP7, RAB3IL1, TCF4, MAP3K5, METRN, ZNF688, PCGF2, MYO9B, TBX3, PIN1, IL17RC, CDK2AP1, MBOAT7, FZD7, CDR2L,
CAPZB, ABHD17A, PIN1P1, ADGRA3, GADD45GIP1, GFER, IL15RA, ARHGDIA, TAB1, STUB1, PDSS2, SUMO2, SNTB2, SCAMP4, PTTG3P, AKR1C2, ATP5F1D, BLVRA, CXCL8, ERCC8, VAMP5, MPP1, R3HCC1, RCC1L, TSC22D4,
CRCP, ERF, PPP6R1, PRKAR2B, KCNN3, RARB, NDP, RTP4, FLT3LG, PAGE1, IGFALS, RUNDC3B, IFT27, MRPS34, PPP1R14B, STX10, RANBP3, RHBDF2, YIPF2, IL37, FSD1, SPAG5, JADE2, BCL7C, GAS2L1,
ALG12, MPG, JUNB, IRF2BP1, RIOX2, ATG9A, NR1H2, TPMT, CAV1, RHAG, TLE5, TWIST1, CRK, MDFIC, PLAU, TRAFD1, DONSON, ZNF862, COL6A1, PTOV1, NUBP2, VEGFC, SUCLA2, POU3F1, GBP1,
AKR1C1, MAPK7, SDF2L1, LMAN2, PSMD7, SV2A, LIF, NEO1, HSPBP1, CLDN15, TBXAS1, SLC16A2, ANXA10, CACNG4, ABCG2, HIF3A, PRICKLE3, CD6, DLX2, H3-3B, LAMB1, GUCY1B1, S1PR4, CKLF, TMED7,
PINK1, PNPLA2, LRRC59, UBE2E3, GUK1, JUND, ZBTB7B, PVT1, ELAVL1, PHLDA2, PKIG, CYB561D2, SPINK5, PDLIM4, SHCBP1, PLAC4, GPX4, RGS6, BTG1, NDN, CHMP7, H2AX, RPL27, TIMP3, SRP19,
HSF1, UBTD1, FGF13, COPE, SMARCB1, MSX1, KHDRBS2, RWDD2B, F2RL1, WNT6, METTL22, SLC25A10, CBY1, SLC25A46, ANTKMT, CACTIN, TMEM158, TSLIG3A, GOSR1, CCNH, DNAL4, SQSTM1, PTDSS2, MRM1, BAMBI,
CCT5, DNAJC15, MRC2, SHB, ZNF276, GDE1, SMIM7, TRIOBP, APOL3, UCN, DRD2, PPFIA3, FBLN2, LRRC17, TOM1, LYPD1, LIMK1, CDKN2D, VPS9D1, TSPAN12, TBC1D17, P3H1, RAD51C, RHOBTB2, FDX1,
CIAO2B, ALDH1A3, BID, PDK2, NECTIN2, MAP3K20, SH3GL1, PPIC, PELO, UBE2A, NFKBIA, SH2B3, POMP, SEPTIN9, ATP5MC1, ARL4A, CDC25B, SPP2, PGLS, RRAS, RHOBTB3, DMPK, TIMP2, COMT, NENF,
BCL7B, TRABD, GDF2, SHFL, ROM1, ERAP2

Low expression (537):
ZNF770, ABCB8, MED6, CCDC6, PCDHGA1, CRYAA, CRYBB1, PCDHGA10, DDB1, DSG3, PRKDC, RBM39, GTF3C5, RAB11A, TNFSF12, CDH18, KIF5A, HPS5, BSN, SLC39A9, YLPM1, UBR4, ZNF550, UBXN7, FSTL4,
SRP54, BCL7A, TAOK1, DHX58, PDCD4, PGC, SLC50A1, WEE1, BTRC, HACD3, ACSM5, PACSIN3, KAT5, KIAA1614, DCTD, ZKSCAN4, XPNPEP1, ZNF79, ATG14, RAB33B, PTPN11, SSTR4, ITFG2, NOAZFP, SLC35F6,
ZNF623, HNRNPC, ZCCHC8, USP36, GPSM3, AK4, PPIP5K1, ZNF227, ESRP1, ASXL1, PDIA5, SOHLH2, BANF1, ZBTB44, HADHA, ASH1L, GANAB, UBE4B, SS18L1, KDM3A, ABI1, METTL8, LGMN, DENND1A, ABCC6,
STRN, ECHDC3, MOAP1, INSRR, LIAS, FNTB, UBR5, RPS24, SIK3, CEP250, IPO8, LIN7C, NBAS, WAPL, HSPBAP1, CCNT2, DDX21, GUCY1B2, SCRN3, GDI2, APBB3, AGA, AQR, SETX, API5,
NRAS, PNN, PPFIA4, KRT75, TUBGCP4, MS4A1, PARD6A, HNRNPA3P1, MED9, MAPRE1, EIF4B, LYZL6, SERPINB7, TRAV8-3, FPR3, RBM4, MOCS3, RAB30, MOS, HECW1, ITGB1BP2, RSRC2, NUMB, RPL4, ELP3,
EEF1G, IBTK, LRCH3, NCBP2, RPL3, ARID4A, MYL2, EIF4EBP2, COPA, SF3B2, SMUG1, OGT, TMEM209, PPIE, MERTK, PDIA3, LRPPRC, CES3, RFWD3, PMAIP1, SAR1A, A4GNT, CUL4B, INCENP, ZDHHC6,
SERPINA4, TAF4, GPHN, PCNX4, ATP9B, HNRNPF, CERS6, RPS3, RAB6A, BEGAIN, RAD51D, IDI2-AS1, PPFIA1, CRTC3, PLXNB1, CNBP, KMT5B, DHX9, HBQ1, DDX50, RPL11, HCG26, ZBTB11, DDHD2, PCNX1,
H2BC13, RANBP2, ZSCAN16, PPP4R3A, G3BP2, WNT1, HERC2, HSP90AB1, EXOC5, RTF1, SEC23IP, CYB5A, FGGY, PAK1, KIDINS220, RBM3, BTAF1, PRP4K, LIN37, CSTF2T, RAD21, PLEKHG6, FZD6, TADA2A, PGM5,
SPCS3, SORCS3, WDR74, PIGC, ARHGAP11A, DDX24, RASIP1, MAPK10, NFYA, GFUS, PTEN, ESYT1, ANKMY1, CDKN2AIP, PIK3C2A, ATXN7L3B, TFAM, ZNF587, CFLAR, B4GALT5, NADSYN1, PALS1, SELP, PTBP2, GTF3C3,
TSEN2, RSF1, ADAMTS12, GMPR2, MMS19, TMEM144, RALGAPA1, LRRC37A3, SMC3, NOS2, ZBTB10, USP24, TBC1D22B, LEPR, STIP1, HSPB3, CRB1, ADNP, AP1M2, JMJD1C, GIGYF2, JADE3, EIF3A, TBC1D12, LMO2,
CUBN, GMFB, CHRNA6, ZNF141, TMEM41B, MS4A12, ALKBH1, CPNE1, PIGZ, AHCY, SSH3, ZBED5, LARP4B, HIPK3, NPY1R, TMEM186, DSG2, MECR, TRIT1, PSG7, EXTL3, ZFAND1, OSBP, EIF4G2, PRKCD,
IPCEF1, RPS12, AOC2, GPR37L1, GCN1, ODAD2, CLNS1A, METTL16, USP4, ERG28, EEF1D, LPCAT3, KIR2DS3, BCL2L14, RBM25, EIF5A2, RCOR3, KITLG, SNAPC5, DYNC1H1, BEND5, ZNF410, RPLP1, LINC03124, FEM1B,
AMPH, ACTR2, DNAAF2, EIF3F, PAOX, MAP4K5, RPL12, NAA40, PHF14, IL36R, PHEX, NPY4R, RXFP3, IFT70A, SGPL1, ZNF143, NDUFV1, DYRK2, ZIC4, ABCA11P, TBC1D30, FCGRT, ZNF273, PUM1, SETMAR,
RNF130, NIPSNAP3B, INHBE, USP34, F11, USP6NL, BRCA2, FXR1, DMAC2L, SLC17A3, RHOA, ASCC1, FBXO22, GPI, PSG5, NEMF, MAP6D1, TMEM204, CTR9, PPP1CA, RBM5, PPP1R9A, TXLNG, SHH, SYNE1,
ZNF223, GON4L, PNLIPRP1, ZNF835, RTN1, MGA, MAPK1IP1L, ZNF112, CRNN, BTK, HPX, VRK2, BBS10, CSNK2A1, QSER1, RPS17, SRSF5, SPTAN1, CFAP46, GAPDHS, PTPN3, YWHAZ, NIPBL, RBKS, ARFIP1,
SAYSD1, SNRNP200, RNF38, GTPBP8, STAT6, RBBP5, KRIT1, VSX1, RPS13, ARPP19, UBE3A, FAM124B, AP1G2, MFAP1, TRPV5, INVS, ZKSCAN8, RPS29, TRA2A, GC, WDR33, SFTPA2, MFN1, CEACAM4, AP4E1,
PARL, SPTBN1, NUSAP1, FAM193A, DCLK1, SEC24C, IL36G, HSDL2, BTBD18, PPCS, NCOR1, FEZF2, ADAMTS3, ZNF250, TGFBR1, SLC67A2, CCNG1, HMGCR, EOGT, RPAIN, MKNK1, RPE, H2AC11, DNAJC24, MC5R,
COMMD4, TFCP2, SCN1A, MDN1, MMP8, TMOD3, CYFIP1, ZC3H3, P2RX2, TPD52, CLCNKB, RPL10, SDHC, ASTN2, DENND4A, EIF3J, PSEN1, ZNF33B, RAD52, PMF1, GHITM, ZNF189, SLCO5A1, LLGL2, SIX2,
MGAT4A, PPRC1, CNPY4, ERGIC3, TSC1, ANXA9, RAB5A, AK2, PPM1A, SMNDC1, NHLRC2, SZT2, SLC22A17, BTBD8, EIF6, TCEAL2, ITK, SUPT16H, GCNT3, RPL31, OPLAH, CTNNB1, BUB3, ZBTB40, VTI1B,
OGA, ANKRD36, KDM2A, HMG20A, ADAMTS5, H2BC15, USP3, GLE1, HK2, GABRR1, PDCD11, BLCAP, ZBTB1, ACADSB, RASSF9, LRP4, SLF2, NRTN, ELAPOR1, ZNF394, RAB3GAP1, STAT4, DDX18, TPD52L2, FNBP4,
ZCCHC4, PRPF6, FMO5, PQBP1, IL9, KIAA1661, DIS3, AGO4, ABRAXAS2, SNX10, ADRA1B, INSL4, NUP98, H2AC8, ZNF280D, CORO2A, DLG3, TOX4, DOK5, BARX1, BMS1, ZFYVE26, GPR45, DRD4, PRPF3,
SERPINF1, PRMT5, WDR48, CUL7, ZNF91, ETV6, GASK1B, PDLIM5, SIRT1, RNMT, VPS37A, POPDC2

Gene set: SF295
